GO term: protein-fructosamine 3-kinase activity
Species: Macaca mulatta
Database: Gene Ontology annotations
Description: Catalysis of the reaction: ATP + a [protein]-N6-D-fructosyl-L-lysine = ADP + H+ + a [protein]-N6-(3-O-phospho-D-fructosyl)-L-lysine.
Identifier: GO:0102194
Parent terms: is a kinase activity; is a catalytic activity, acting on a protein
Aspect: molecular function
Evidence codes: IBA biological aspect of ancestor; IEA electronic annotation

Genes annotated directly (1):
- FN3K (fructosamine 3 kinase): enables, IBA; IEA
